Organism: Homo sapiens
Source: Gene Ontology annotations
Aspect: biological process
Further genes annotated only to more specific terms: 1083
Evidence codes: IBA biological aspect of ancestor; IDA direct assay; IEA electronic annotation; IMP mutant phenotype; ISS sequence or structural similarity; NAS non-traceable author statement; TAS traceable author statement

Genes annotated directly (63):
- PALLD (palladin, cytoskeletal associated protein): involved in, NAS PMID:11598191
- SH3BGRL3 (SH3 domain binding glutamate rich protein like 3): involved in, IMP PMID:34380438; IBA
- SIPA1 (signal-induced proliferation-associated 1): involved in, NAS PMID:12059963
- PRKCI (protein kinase C iota): involved in, NAS PMID:11257119
- CCL3 (C-C motif chemokine ligand 3): involved in, IDA PMID:10072545
- DES (desmin): involved in, TAS PMID:9736733
- SEPTIN6 (septin 6): involved in, IDA PMID:35309913; NAS PMID:35309913
- ARHGAP4 (Rho GTPase activating protein 4): involved in, TAS PMID:8570618
- TEDC1 (tubulin epsilon and delta complex 1): involved in, IDA PMID:40067174
- KISS1 (KiSS-1 metastasis suppressor): involved in, TAS PMID:9192814
- PAK4 (p21 (RAC1) activated kinase 4): involved in, TAS PMID:20070256; IEA
- NCKIPSD (NCK interacting protein with SH3 domain): involved in, NAS PMID:10619843
- MICAL3 (microtubule associated monooxygenase, calponin and LIM domain containing 3): involved in, IDA PMID:24440334
- SEPTIN7 (septin 7): involved in, IDA PMID:35309913; NAS PMID:35309913
- RICTOR (RPTOR independent companion of MTOR complex 2): involved in, NAS PMID:15268862
- ABI2 (abl interactor 2): involved in, TAS PMID:12011975
- PLD2 (phospholipase D2): involved in, TAS PMID:9395408
- FGD2 (FYVE, RhoGEF and PH domain containing 2): involved in, ISS; IBA
- MICAL2 (microtubule associated monooxygenase, calponin and LIM domain containing 2): involved in, IDA PMID:24440334
- NEDD9 (neural precursor cell expressed, developmentally down-regulated 9): involved in, NAS PMID:11827972
- SEMA6A (semaphorin 6A): involved in, NAS PMID:10993894
- KRT76 (keratin 76): involved in, NAS PMID:1282112
- KRT13 (keratin 13): involved in, IDA PMID:21371075
- SEPTIN2 (septin 2): involved in, IDA PMID:35309913; NAS PMID:35309913
- PRR5 (proline rich 5): involved in, NAS PMID:15268862
- APOE (apolipoprotein E): involved in, TAS PMID:9622609
- MAST1 (microtubule associated serine/threonine kinase 1): involved in, ISS; IBA; IEA
- KRT4 (keratin 4): involved in, IMP PMID:21371075; NAS PMID:2452170
- CCL24 (C-C motif chemokine ligand 24): involved in, IDA PMID:10072545
- FGD1 (FYVE, RhoGEF and PH domain containing 1): involved in, ISS; IBA; IEA
- PAK6 (p21 (RAC1) activated kinase 6): involved in, TAS PMID:20070256; IEA
- OBSL1 (obscurin like cytoskeletal adaptor 1): involved in, NAS PMID:17289344
- KRT25 (keratin 25): involved in, IDA PMID:26902920
- CCL11 (C-C motif chemokine ligand 11): involved in, IDA PMID:10072545
- SEPTIN3 (septin 3): involved in, NAS PMID:35309913
- TUBD1 (tubulin delta 1): involved in, IDA PMID:40067174
- CCL2 (C-C motif chemokine ligand 2): involved in, IDA PMID:10072545
- TEDC2 (tubulin epsilon and delta complex 2): involved in, IDA PMID:40067174
- ARAP3 (ArfGAP with RhoGAP domain, ankyrin repeat and PH domain 3): involved in, TAS PMID:15569923
- TUBE1 (tubulin epsilon 1): involved in, IDA PMID:40067174
- TNIK (TRAF2 and NCK interacting kinase): involved in, IMP PMID:10521462
- CDC42BPB (CDC42 binding protein kinase beta): involved in, TAS PMID:9418861
- SYNE3 (spectrin repeat containing nuclear envelope family member 3): involved in, IMP PMID:21937718
- CNN2 (calponin 2): involved in, TAS PMID:8889829
- FGD4 (FYVE, RhoGEF and PH domain containing 4): involved in, ISS; IBA
- PAK5 (p21 (RAC1) activated kinase 5): involved in, TAS PMID:20070256; IEA
- MAPKAP1 (MAPK associated protein 1): involved in, NAS PMID:15268862
- CECR2 (CECR2 histone acetyl-lysine reader): involved in, NAS PMID:11827465
- CCL13 (C-C motif chemokine ligand 13): involved in, IDA PMID:10072545
- SEPTIN9 (septin 9): involved in, IDA PMID:35309913
- FGD3 (FYVE, RhoGEF and PH domain containing 3): involved in, ISS; IBA
- KLHL20 (kelch like family member 20): involved in, TAS PMID:10888605
- DST (dystonin): involved in, IMP PMID:19403692
- DMTN (dematin actin binding protein): involved in, TAS PMID:7615546; IEA
- TPM1 (tropomyosin 1): involved in, TAS PMID:12686598
- ANK1 (ankyrin 1): involved in, NAS PMID:9430667
- MTOR (mechanistic target of rapamycin kinase): involved in, NAS PMID:15268862
- MICAL1 (microtubule associated monooxygenase, calponin and LIM domain containing 1): involved in, NAS PMID:11827972
- SNUPN (snurportin 1): involved in, IMP PMID:38413582
- KRT16 (keratin 16): involved in, NAS PMID:2451124
- MLST8 (MTOR associated protein MLST8): involved in, NAS PMID:15268862
- CCL7 (C-C motif chemokine ligand 7): involved in, IDA PMID:10072545
- BIN1 (bridging integrator 1): involved in, TAS PMID:23399914

Genes annotated directly: involved in, IBA (16):
- ARHGAP10 (Rho GTPase activating protein 10)
- RANBP10 (RAN binding protein 10)
- SORBS2 (sorbin and SH3 domain containing 2)
- STRIP1 (striatin interacting protein 1)
- SH3D19 (SH3 domain containing 19)
- MAST3 (microtubule associated serine/threonine kinase 3)
- MAST4 (microtubule associated serine/threonine kinase family member 4)
- MAST2 (microtubule associated serine/threonine kinase 2)
- PACSIN2 (protein kinase C and casein kinase substrate in neurons 2)
- SORBS3 (sorbin and SH3 domain containing 3)
- PACSIN3 (protein kinase C and casein kinase substrate in neurons 3)
- SORBS1 (sorbin and SH3 domain containing 1)
- NAA25 (N-alpha-acetyltransferase 25, NatB auxiliary subunit)
- PACSIN1 (protein kinase C and casein kinase substrate in neurons 1)
- RANBP9 (RAN binding protein 9)
- STRIP2 (striatin interacting protein 2)

Genes annotated directly: involved in, IEA (51):
HLA-DRB1 ACTRT3 CYLC2 FMNL2 TUBA4B ACTG2 UGT8 FMNL3 ACTR10 BLOC1S6 GPR35 EPB42 ADD3 VILL FTCD PRICKLE1 ACTL6B GAN ACTRT1 CAP1 CAP2 ANK3 ADD1 ACTG1 CYLC1
LMNB2 AVIL ACTL7A ABLIM2 AGRN ACTL10 CDC42BPA CTNNA2 CCDC6 ACTA2 ACTRT2 SVIL TUBAL3 LORICRIN ANK2 MSN ABLIM3 LMNB1 FMNL1 YEATS4 ACTL9 ERBIN DMD ACTL7B ABLIM1
VIL1

Genes annotated directly: involved in, ISS; IEA (5):
- CNTNAP1 (contactin associated protein 1)
- DIAPH1 (diaphanous related formin 1)
- DIAPH3 (diaphanous related formin 3)
- MDK (midkine)
- SIPA1L3 (signal induced proliferation associated 1 like 3)

Genes annotated directly: involved in, ISS (8):
DPYSL2, FGD5, PCLO, THY1, ACTB, CSPG5, FGD6, MARK1

Complexes and other annotated entities (5):
- Centriole forming tubulin complex: involved in, IDA PMID:40067174
- mTORC2 complex: involved in, NAS PMID:15268862
- Septin complex, hexamer variant, SEPT2-SEPT6-SEPT-7: involved in, NAS PMID:35309913
- Septin complex, octamer variant, SEPT2-SEPT6-SEPT-7-SEPT3: involved in, NAS PMID:35309913
- Septin complex, octamer variant, SEPT2-SEPT6-SEPT-7-SEPT9: involved in, IDA PMID:35309913

GO term: cytoskeleton organization
A process that is carried out at the cellular level which results in the assembly, arrangement of constituent parts, or disassembly of cytoskeletal structures.
Identifier: GO:0007010
Synonyms: cytoskeleton organisation
Parent terms: is a organelle organization
Child terms with annotated genes: microtubule cytoskeleton organization (563); actin cytoskeleton organization (526); cortical cytoskeleton organization (52); establishment or maintenance of cytoskeleton polarity (7); septin cytoskeleton organization (7); intermediate filament cytoskeleton organization (90); presynaptic cytoskeleton organization (7); postsynaptic cytoskeleton organization (23)
